GO term: membrane organization
Species: Caenorhabditis elegans
Database: Gene Ontology annotations
Description: A process which results in the assembly, arrangement of constituent parts, or disassembly of a membrane. A membrane is a double layer of lipid molecules that encloses all cells, and, in eukaryotes, many organelles; may be a single or double lipid bilayer; also includes associated proteins.
Identifier: GO:0061024
Synonyms: cellular membrane organisation; cellular membrane organization; membrane organisation
Parent terms: is a cellular component organization
Child terms with annotated genes: postsynaptic membrane organization (5); vesicle budding from membrane (18); nuclear envelope organization (32); mitochondrial membrane organization (25); plasma membrane organization (29); membrane addition at site of cytokinesis (1); membrane invagination (15); membrane disassembly (7); membrane raft organization (2); T-tubule organization (1); synaptic vesicle membrane organization (4); protein insertion into membrane (20); membrane fusion (45); membrane assembly (20); nuclear membrane organization (18); membrane fission (1); endoplasmic reticulum membrane organization (11); regulation of membrane lipid distribution (32); presynaptic membrane organization (1); membrane bending (1); intermembrane lipid transfer (9)
Aspect: biological process
Evidence codes: IBA biological aspect of ancestor; IMP mutant phenotype

Genes annotated directly (1):
- spe-4 (Presenilin spe-4): involved in, IMP PMID:9819355

Genes annotated directly: involved in, IBA (7):
- sar-1 (Small COPII coat GTPase SAR1)
- gei-18 (GEX Interacting protein)
- T09B4.2 (Torsin-1B)
- F35A5.8 (BAR domain-containing protein;SH3 domain-containing GRB2-like protein B1)
- npp-25 (Transmembrane protein 33;Transmembrane protein 33 homolog)
- unc-57 (Endophilin-A homolog)
- M04F3.5 (IMD domain-containing protein)

Further genes annotated to more specific terms (208):
acl-3, aex-4, apd-3, apr-1, arv-1, asna-1, atg-18, atg-9, bcs-1, C14A4.8, C47G2.3, cav-1, cav-2, ccdc-47, cdc-50.B, cdk-2, ced-1, ced-10, ced-12, ced-2, ced-6, ced-8, cee-1, chat-1, chch-3,
chmp-7, cnep-1, cox-18, crls-1, csc-1, cyk-3, cyk-4, dnj-9, dsc-4, dyn-1, efa-6, egl-18, emc-1, emc-2, emc-3, emc-5, emc-6, emr-1, epg-3, epg-5, F25H2.4, F32D8.14, F41H10.5, F42G2.5, F54H5.3,
F58E6.5, fer-1, fld-1, frm-3, gop-3, gos-28, gsk-3, ifa-1, ifa-3, ifa-4, ifb-1, ifb-2, ifc-1, ifc-2, ifd-1, ifd-2, ifp-1, ima-2, immt-1, immt-2, K08E4.2, K10B2.4, K11H12.8, K12H6.6, lem-2,
lem-4, let-92, lgg-1, lgg-2, lgg-3, lin-2, lin-46, lis-1, lmn-1, lpin-1, lst-4, M02B1.3, memb-1, memb-2, mig-2, moc-1, mom-5, moma-1, mtx-1, mtx-2, mua-6, nlg-1, npp-20, oma-1, oma-2,
osm-10, oxa-1, pgs-1, pitp-1, plk-1, psr-1, R04F11.5, R12C12.5, rab-1, rab-11.1, rab-7, rbm-39, ret-1, rfgp-2, rfth-1, ric-19, ric-4, romo-1, scrm-1, scrm-2, scrm-3, scrm-4, scrm-5, scrm-6, scrm-7,
scrm-8, sdpn-1, sec-20, sec-22, sec-23, sec-24.1, sec-24.2, sec-31, slc-25A46, snap-29, snb-1, snb-2, snb-5, snb-6, snb-7, snt-4, snt-6, snx-1, snx-6, spe-10, syx-16, syx-17, syx-18, syx-2, syx-3,
syx-4, syx-5, syx-6, syx-7, T19A6.1, T27E4.1, tag-296, tat-1, tat-2, tat-3, tat-4, tat-5, tat-6, tfg-1, tin-10, tin-13, tin-9.1, toca-1, toca-2, tomm-70, tram-1, unc-11, unc-26, unc-64, use-1,
uso-1, vamp-7, vamp-8, vpr-1, vps-13A, vps-13D, vps-18, vps-20, vps-32.1, vps-34, vps-41, vps-60, vps-8, vti-1, W03G11.2, W04C9.2, wah-1, wee-1.3, wrb-1, Y38F2AR.10, Y43F8C.7, Y47G6A.18, Y48G8AL.13, Y54F10AR.1, Y60A3A.19,
Y62E10A.20, Y66D12A.8, Y71A12B.10, Y71G12B.17, Y82E9BR.14, Y94A7B.11, ykt-6, ZC196.2
